Atrioventricular Block
Homo sapiens, Harmonizome dataset HuGE Navigator Gene-Phenotype Associations

A heart conduction disease that is characterized by the impairment of the conduction between the atria and ventricles of the heart. (Human Disease Ontology, DOID_0050820)

Set type: phenotype
Association: gene-phenotype associations by automated GWAS curation
Measurement: genetic association by text-mining

Genes (11):
- ADRA2B (adrenoceptor alpha 2B)
- ARHGAP24 (Rho GTPase activating protein 24)
- CAV1 (caveolin 1)
- KCNE1 (potassium voltage-gated channel subfamily E regulatory subunit 1)
- KCNE2 (potassium voltage-gated channel subfamily E regulatory subunit 2)
- KCNH2 (potassium voltage-gated channel subfamily H member 2)
- KCNN3 (potassium calcium-activated channel subfamily N member 3)
- KCNQ1 (potassium voltage-gated channel subfamily Q member 1)
- SCN10A (sodium voltage-gated channel alpha subunit 10)
- SCN5A (sodium voltage-gated channel alpha subunit 5)
- TBX5 (T-box transcription factor 5)
